# THAP7 (THAP domain containing 7)

Organism: Homo sapiens
Source: ChEA3 tissue library, adipose
Content: genes co-expressed with the factor in samples of this tissue

Co-expressed genes (300):
FLYWCH2, PIN1, ADRM1, ZNHIT1, SCAND1, MBD3, FBXL15, ZNF787, MACROD1, TSSC4, FBXW5, CHLSN, MCRIP1, ZNF524, MRPL2, FAM174C, MRPL28, TIMM29, MRPS34, COPE, ANTKMT, MRPL4, TSR3, SELENOO, BBLN,
OXLD1, NT5C, MRPL41, MZT2B, POP7, NDUFA11, C8orf82, CDC34, BABAM1, PEX10, CPTP, DGCR6L, NAA38, PHPT1, SLC39A3, NDUFS8, TRMT61A, MIIP, YIPF2, NOSIP, CARS2, KIAA2013, TKFC, AURKAIP1, FASTK,
OGFR, IRF2BP1, MRPS12, MRPL38, RPUSD1, ALKBH7, BAD, ECI1, EIF3G, ATG4D, CCDC106, SAC3D1, NR1H2, TMUB1, ASPSCR1, MPG, MRPS26, RPS19BP1, ZNF768, DVL1, TMEM134, MAP2K2, NDUFC2, DOHH, JOSD2,
ENDOG, DPP7, BORCS6, ADCK5, PTDSS2, CIAO3, SIRT6, ABHD8, NECAB3, SAMD1, STK11, DDA1, SSNA1, ZNHIT2, TBL3, COX8A, METTL26, UBXN6, TIMM13, SDHAF1, NUDT16L1, FDX2, RAB40C, PGP, NFKBIL1,
SELENOM, MRPL43, RBM42, COX5B, GAMT, SURF2, LRP3, SLX9, NR2F6, ABHD16B, NUDT8, REX1BD, CSNK1G2, EXOSC4, MRPL57, DDT, MRM1, BOLA1, LYPLA2, ELOB, RHOD, PAOX, SLC25A11, OAZ1, BSG,
G6PC3, ZNF672, CTU1, FAAP100, MLST8, BOLA2B, MRPS24, MRPL52, HSBP1L1, PIAS4, TUSC1, COMMD5, B3GAT3, MRPL34, ATP5MJ, ROMO1, ABHD17A, YIF1A, UQCR11, PTRH1, NME3, TRAPPC6A, POLRMT, POLR2L, CCDC85B,
TPGS1, ZGPAT, LSM4, MICOS13, MAP1LC3A, NDUFB11, CTBP1, DPM3, MLF2, BCAT2, ISOC2, HMG20B, PWWP2B, PTRHD1, MRPL12, MPST, PIGQ, RPL36, RHBDD3, ZNF584, MON1A, CAVIN3, UQCC4, TMEM250, UBTD1,
TAF6L, LRFN4, ZNRD2, H2AJ, NDUFAF3, NDUFV1, ZFPL1, TSPO, NDUFB7, CHCHD2, DNPH1, RFNG, SCO2, PLEKHJ1, UBL7, APRT, PUF60, GRINA, DCXR, PPP1R16A, SPSB2, THAP4, LIN7B, ZMAT5, ABHD14A,
PSMG3, CORO1B, FAM89B, TSEN34, UBE2J2, ZNF511, ARL2, CYC1, EMC6, POLR2I, TWF2, CUTA, GTPBP6, ZNF837, PLPP7, AC002398.9, STRN4, AXIN1, C1orf122, TMEM161A, VPS37D, SSBP4, MCRIP2, TRIR, RABL6,
CLPP, NHP2, GPS1, CACTIN, PSMB10, MED26, MIEN1, RPL18A, ECSIT, TMEM129, TMEM115, FPGS, E4F1, ZFTRAF1, PAM16, PPP1R37, TMEM223, SLC66A1, STX10, ACADS, PAXX, C19orf73, PFKL, CDK2AP2, TIMM17B,
HSPBP1, PRELID1, TP53I13, AC004967.7, CCDC22, LRRC47, PTGES2, SLC33A2, BRAT1, TBCB, YJU2, PGLS, ADISSP, THAP11, NCBP2AS2, DDX49, PIERCE1, NDUFAB1, ZNF771, RPP25L, UQCRQ, SARS2, MTLN, ENTR1, RNH1,
MRPS18A, SGTA, GLI4, SCYL1, NAPRT, PANK4, AJM1, DUSP23, ALG12, IDH3G, TMEM160, LRPAP1, SLC75A1, YIF1B, LMAN2, MAEA, NUDT22, AIP, MAP3K10, TIGD5, LONP1, RP11-61N20.3, HPS6, GET4, IRX2-DT
